# cerebral creatine deficiency syndrome 1

Organism: Xenopus laevis
Source: Alliance of Genome Resources disease annotations
Evidence codes: IEA electronic annotation

A cerebral creatine deficiency syndrome that is characterized by mental retardation, severe speech delay, behavioral abnormalities and seizures, has material basis in mutation in the SLC6A8 gene on chromosome Xq28.

Associated genes (4):
- slc6a8.L (solute carrier family 6 member 8 L homeolog): implicated via orthology, IEA based on SLC6A8 (Hsa)
- slc6a8.S (solute carrier family 6 member 8 S homeolog): implicated via orthology, IEA based on SLC6A8 (Hsa)
- slc6a8l.L (solute carrier family 6 (neurotransmitter transporter), member 8 like L homeolog): implicated via orthology, IEA based on SLC6A8 (Hsa)
- slc6a8l.S (solute carrier family 6 (neurotransmitter transporter), member 8 like S homeolog): implicated via orthology, IEA based on SLC6A8 (Hsa)

Identifier: DOID:0050800
Synonyms: CCDS1; creatine deficiency syndrome 1; creatine deficiency, X-linked; creatine transporter defect; creatine transporter deficiency; SLC6A8-related creatine transporter deficiency
Parent terms: is a cerebral creatine deficiency syndrome; is a Metabolic Brain Diseases, Inborn; is a X-Linked Intellectual Developmental Disorders
